microRNA set: Sorcs1
Species: Mus musculus
Database: miEAA, miRTarBase mature

microRNAs (3):
mmu-miR-140-5p, mmu-miR-1951, mmu-miR-876-3p
